Cell type: Natural killer T (NKT) cells, Blood
Species: Mus musculus
Database: singleCellBase
Papers: CD47 blockade augmentation of trastuzumab antitumor efficacy dependent on antibody-dependent cellular phagocytosis
Tissue: Blood

Markers, PMID 31689243 (7):
Cd3e, Cd8a, Foxp3, Nkg7, Cd4, Cd3g, Cd7
